Organism: Homo sapiens
Source: Enrichr library HuBMAP ASCT plus B augmented w RNAseq Coexpression
Set type: marker genes of a cell type
Resource: https://hubmapconsortium.github.io/ccf-asct-reporter/

Genes (98):
A1CF, ABCG8, ACSM2A, ACSM2B, ACSM5P1, AFM, AGXT, AGXT2, ALB, ALDOB, ANGPTL3, ANKS4B, APOC3, AQP2, BHMT, C3P1, CASR, CDH16, CPN2, CRYAA, CYP4A11, CYP4A22, CYP8B1, DAO, DDC,
DPYS, ENPP7, F11, FABP1, FCAMR, FGA, FGB, FOLH1B, FTCD, GBA3, GSTA2, HABP2, HAO2, HNF1A, HNF4A, HPN, HRG, KCNJ16, KNG1, LPA, NAT8, NPHS2, NR1H4, PAH, PCK1,
PDZK1, PIPOX, PKHD1, PKLR, PLA2G12B, PLG, PRAP1, PRODH2, SERPINA4, SERPINA6, SLC13A1, SLC13A2, SLC17A1, SLC17A2, SLC17A3, SLC17A4, SLC22A12, SLC22A2, SLC22A24, SLC22A6, SLC22A7, SLC22A8, SLC22A9, SLC28A1, SLC2A2,
SLC34A1, SLC39A5, SLC3A1, SLC5A12, SLC5A2, SLC6A13, SLC6A18, SLC6A19, SLC7A9, SMLR1, TINAG, TM4SF5, TMEM174, TMEM207, TMEM72, TMEM82, TTR, UGT1A9, UGT2A3, UGT2B7, UGT3A1, UMOD, UPP2

Set: Proximal Tubule Epithelial Cell Segment 1 (id:524)
